Organism: Mus musculus
Source: Enrichr library MGI Mammalian Phenotype Level 4 2024
Set type: genes associated with a phenotype
Resource: http://www.informatics.jax.org/

Genes (57):
- Abcg1 (ATP binding cassette subfamily G member 1)
- Asah1 (N-acylsphingosine amidohydrolase 1)
- Cav1 (caveolin 1, caveolae protein)
- CCL13
- Ccr1 (C-C motif chemokine receptor 1)
- Ccr2 (C-C motif chemokine receptor 2)
- Cd274 (CD274 antigen)
- Cd300a (CD300A molecule)
- Cd44 (CD44 antigen)
- Clec12a (C-type lectin domain family 12, member a)
- Clec4d (C-type lectin domain family 4, member d)
- Clec4n (C-type lectin domain family 4, member n)
- Clic4 (chloride intracellular channel 4)
- Ccr4 (C-C motif chemokine receptor 4)
- Dusp1 (dual specificity phosphatase 1)
- F3 (coagulation factor III, tissue factor)
- Fastk (Fas-activated serine/threonine kinase)
- Fcer1g (Fc receptor, IgE, high affinity I, gamma polypeptide)
- Gpr34 (G protein-coupled receptor 34)
- Grn (granulin)
- Hspb1 (heat shock protein family B (small) member 1)
- Ido2 (indoleamine 2,3-dioxygenase 2)
- Ikbkg (inhibitor of kappaB kinase gamma)
- Il17b (interleukin 17B)
- Il17rb (interleukin 17 receptor B)
- Irak4 (interleukin-1 receptor-associated kinase 4)
- Lep (leptin)
- Lepr (leptin receptor)
- Mcoln2 (mucolipin 2)
- Mmp28 (matrix metallopeptidase 28 (epilysin))
- Myd88 (myeloid differentiation primary response gene 88)
- Nod1 (nucleotide-binding oligomerization domain containing 1)
- Otud3 (OTU domain containing 3)
- Pglyrp1 (peptidoglycan recognition protein 1)
- Pglyrp2 (peptidoglycan recognition protein 2)
- Pglyrp3 (peptidoglycan recognition protein 3)
- Pglyrp4 (peptidoglycan recognition protein 4)
- Ptprc (protein tyrosine phosphatase receptor type C)
- Rag2 (recombination activating gene 2)
- Ramp1 (receptor (calcitonin) activity modifying protein 1)
- Retnlb (resistin like beta)
- Selplg (selectin, platelet (p-selectin) ligand)
- SERPINB1
- Sigirr (single immunoglobulin and toll-interleukin 1 receptor (TIR) domain)
- Slc37a4 (solute carrier family 37 (glucose-6-phosphate transporter), member 4)
- Smpdl3b (sphingomyelin phosphodiesterase, acid-like 3B)
- Snx8 (sorting nexin 8)
- Socs4 (suppressor of cytokine signaling 4)
- Tnf (tumor necrosis factor)
- Tnfaip3 (tumor necrosis factor, alpha-induced protein 3)
- Tnfrsf12a (tumor necrosis factor receptor superfamily, member 12a)
- Tnfrsf1a (tumor necrosis factor receptor superfamily, member 1a)
- Tril (TLR4 interactor with leucine-rich repeats)
- Trim8 (tripartite motif-containing 8)
- Trpv1 (transient receptor potential cation channel, subfamily V, member 1)
- Vdr (vitamin D (1,25-dihydroxyvitamin D3) receptor)
- Zc3h12a (zinc finger CCCH type containing 12A)

Set: Abnormal Chemokine Secretion MP:0008722
